Set: Zinc Compounds
Species: Homo sapiens
Database: Harmonizome dataset CTD Gene-Chemical Interactions
Link: http://ctdbase.org/detail.go?type=chem&acc=D017967
Set type: chemical
Association: gene-chemical associations by manual literature curation
Measurement: association by literature curation

Genes (10):
- GPT (glutamic--pyruvic transaminase)
- ADIPOQ (adiponectin, C1Q and collagen domain containing)
- CAT (catalase)
- BCL2 (BCL2 apoptosis regulator)
- CASP3 (caspase 3)
- HSPA1A (heat shock protein family A (Hsp70) member 1A)
- TNF (tumor necrosis factor)
- TP53 (tumor protein p53)
- BAX (BCL2 associated X, apoptosis regulator)
- LEP (leptin)
